# Primary Ovarian Insufficiency 25

Organism: Homo sapiens
Source: Rat Genome Database disease ontology annotations
Evidence codes: IAGP association of genotype and phenotype

An autosomal recessive disorder characterized by irregular menses followed by early menopause. Ovaries appear atrophic on ultrasound, with few to no follicles. Caused by homozygous or compound heterozygous mutation in the SPATA22 gene on chromosome 17p13.

Genes annotated directly (1):
- SPATA22 (spermatogenesis associated 22): IAGP from ClinVar; IAGP from OMIM; IAGP from ClinVar PMID:25741868

Identifier: DOID:9009258
Synonyms: POF25; Premature ovarian failure 25
Parent terms: is a primary ovarian insufficiency
